Organism: Homo sapiens
Source: MSigDB 2026.2.Hs, GO biological process

Members (98):
ACAA2, AIFM2, AKT1, ATF2, ATG3, ATP2A1, BAD, BAK1, BAX, BBC3, BCL2, BCL2A1, BCL2L1, BCL2L10, BCL2L11, BCL2L2, BID, BIK, BLOC1S2, BMF, BNIP3, BNIP3L, BOK, CAMK2A, CASP1,
CASP2, CASP6, CCAR2, CLU, DNM1L, ERBB4, FAM162A, FIS1, FXN, FZD9, GGCT, GHITM, GPER1, GPX1, GSK3A, GSK3B, GZMK, HGF, HIP1R, HK2, HRK, HSPA1A, HSPD1, IFI6, IFIT2,
IGF1, LRRK2, MCL1, MIR17, MIR29A, MIR29B1, MIR29C, MLLT11, MMP9, MOAP1, MPV17L, MUL1, NAIF1, NOL3, NPTX1, OPA1, PARL, PINK1, PLAUR, PLSCR3, PMAIP1, PPIF, PPM1K, PRELID1, PRKN,
PSMD10, PTPMT1, PYCARD, RHOT1, RHOT2, RTL10, SFN, SIVA1, SLC25A5, SLC35F6, SMAD3, SOD2, STPG1, THEM4, TIMM50, TMEM102, TMEM14A, TNFSF10, TP53, TRIAP1, VDAC2, VPS35, ZNF205

Gene list: GOBP_APOPTOTIC_MITOCHONDRIAL_CHANGES
apoptotic mitochondrial changes
Exact source: GO:0008637
